Relations of Homo sapiens SLC25A36 in curated interaction databases, through Pathway Commons

SLC25A36 interacts with HNRNPL (BioGRID) [PMID 28611215]; NME2P1 (IntAct/BioGRID) [PMID 26186194, 28514442, 33961781]; PTN (IntAct/BioGRID/HPRD) [PMID 16169070]; STAT3 (IntAct/BioGRID) [PMID 35140242]; TRIM25 (BioGRID) [PMID 29117863].